Organism: Homo sapiens
Source: Enrichr library Rummagene transcription factors
Set type: gene sets mined from supplementary tables of open-access papers
Resource: https://rummagene.com/

Genes (103):
ACTG2 ADRA2B ANGPTL7 APOA1 APOL1 APOL2 APOL3 APOL4 ASPA B2M BST2 C1R C1S C2 CASP1 CCN5 CD36 CD68 CFB CMPK2 CNN1 COL10A1 CP CRYBG1 CSTA
CYP1B1 EN2 EPHA7 EPSTI1 EPYC FRZB GPRC5C GRIA1 H2BC26 HERC6 ID1 IFI27 IFI27L1 IFI27L2 IFI44 IFI44L IFIH1 IFIT1 IFIT1B IFIT2 IFIT3 IFITM1 IFITM3 INHBE IRF6
ISG15 ITGA8 KREMEN2 KRT18 LAMP5 LGALS3BP LMOD1 LY6E MASP1 MDK MX1 MX2 OAS1 OAS2 OAS3 OASL OTOF PARP14 PARP9 PDPN PSMB9 PTN PTPRO RIGI RNF144A
RSAD2 RTP4 SAMHD1 SCN2A SCRG1 SEPTIN4 SERPING1 SLC15A3 SLC6A15 SLN SPTBN5 SULT1E1 TAGLN TCN2 TLR3 TM6SF1 TNFRSF10A TNFRSF10B TNFRSF10C TNFRSF10D TNFSF10 TPPP3 TRIM14 TYMP USP18
USP41P VCAM1 ZNF536

Set: PMC7806950-mmc2.xlsx-HP1a Significant-DEGs-Table S2 Significant DEGs Following Targeting Of dSaCas9-repressors To DUX4 DUX4
Study: PMC7806950
